GO term: mitochondrial transmembrane transport
Species: Drosophila melanogaster
Database: Gene Ontology annotations
Description: The process in which a solute is transported from one side of a membrane to the other into, out of or within a mitochondrion.
Identifier: GO:1990542
Parent terms: is a mitochondrial transport; is a transmembrane transport
Child terms with annotated genes: carnitine shuttle (3); import into the mitochondrion (38); mitochondrial L-ornithine transmembrane transport (3)
Aspect: biological process
Evidence codes: IBA biological aspect of ancestor; IDA direct assay; IEA electronic annotation; IGI genetic interaction; ISM sequence model; TAS traceable author statement

Genes annotated directly (14):
- CG17140 (uncharacterized protein): involved in, IBA
- Shawn (shawn): involved in, IEA; ISM PMID:26865615
- Ucp4A (Uncoupling protein 4A): involved in, IGI with SGD:S000006225 PMID:35162943
- Tyler (tyler): involved in, IEA
- porin (porin): involved in, IDA PMID:15054101; IBA
- DPCoAC (Dephosphocoenzyme A carrier): involved in, IDA PMID:27836698
- Sfxn2 (Sideroflexin 2): involved in, IDA PMID:30442778
- Porin2 (Porin2): involved in, IDA PMID:15054101; IBA
- CG18324 (uncharacterized protein): involved in, TAS PMID:37759714
- CG18327 (uncharacterized protein): involved in, TAS PMID:37759714
- CG17139 (uncharacterized protein): involved in, IBA
- CG8323 (uncharacterized protein): involved in, TAS PMID:37759714
- Sfxn1-3 (Sideroflexin 1/3): involved in, IDA PMID:30442778
- CG2616 (uncharacterized protein): involved in, IEA

Further genes annotated to more specific terms (42):
- CPT2 (Carnitine palmitoyltransferase 2)
- mge (maggie)
- CG32727 (uncharacterized protein)
- CG12379 (uncharacterized protein)
- Tom20 (Translocase of outer membrane 20)
- Hsc70-5 (Heat shock protein 70 cognate 5)
- CG6878 (uncharacterized protein)
- CG1409 (uncharacterized protein)
- Tim17a2 (Tim17a2)
- ttm3 (tiny tim 3)
- Tom7 (Translocase of outer membrane 7)
- CG9396 (uncharacterized protein)
- CG8206 (uncharacterized protein)
- CG7382 (uncharacterized protein)
- colt (congested-like trachea)
- CG1628 (uncharacterized protein)
- CG4520 (uncharacterized protein)
- CG32267 (uncharacterized protein)
- ttm2 (tiny tim 2)
- Mpc1 (Mitochondrial pyruvate carrier)
- Tim23 (Translocase of inner mitochondrial membrane 23)
- Tim17a1 (Tim17a1)
- Tom40 (Translocase of outer membrane 40)
- CG11779 (uncharacterized protein)
- CG5646 (uncharacterized protein)
- tomboy20 (tomboy20)
- Tim17b (Translocase of the inner mitochondrial membrane 17b)
- Roe1 (Roe1)
- Tim17b2 (Translocase inner membrane 17)
- Tim17b1 (Tim17b1)
- ttm50 (tiny tim 50)
- CG4995 (uncharacterized protein)
- CG9399 (uncharacterized protein)
- CG7394 (uncharacterized protein)
- Tom70 (Translocase of outer membrane 70)
- CG8531 (uncharacterized protein)
- CG32832 (uncharacterized protein)
- whd (withered)
- CG34200 (uncharacterized protein)
- blp (black pearl)
- tomboy40 (tomboy40)
- CG1724 (uncharacterized protein)
